Gene set: Pyrimidine Ribonucleotide Biosynthetic Process (GO:0009220)
Species: Homo sapiens
Database: Enrichr library GO Biological Process 2026
Set type: genes annotated to a Gene Ontology biological process
Resource: http://www.geneontology.org/

Genes (9):
UMPS, CTPS2, CAD, CMPK1, NME6, AK5, CTPS1, AK9, DHODH
